Organism: Drosophila melanogaster
Source: TFLink, small- and large-scale evidence

Targets (26):
- Actbeta (Activin-beta)
- anne (anne boleyn)
- CG11093-RA
- CG34347 (uncharacterized protein)
- CG4615 (uncharacterized protein)
- CycE (Cyclin E)
- Dfd (Deformed)
- Dll (Distal-less)
- dnc (dunce)
- Dpit47 (DNA polymerase interacting tpr containing protein of 47kD)
- dpp (decapentaplegic)
- eve (even skipped)
- fuss (fussel)
- grim (grim)
- lab (labial)
- lawc (leg arista wing complex)
- MED26 (Mediator complex subunit 26)
- ovo (ovo)
- pad (poils au dos)
- pnt (pointed)
- rho (rhomboid)
- slp2 (sloppy paired 2)
- sna (snail)
- ss (spineless)
- Syt7 (Synaptotagmin 7)
- vvl (ventral veins lacking)

Transcription factor: exd (extradenticle)
